Organism: Xenopus tropicalis
Source: Alliance of Genome Resources disease annotations
Evidence codes: IEA electronic annotation

Associated genes (1):
- exoc6b (exocyst complex component 6B): implicated via orthology, IEA based on EXOC6B (Hsa)

Disease: spondyloepimetaphyseal dysplasia with joint laxity type 3
A spondyloepimetaphyseal dysplasia with joint laxity characterized by multiple joint dislocations at birth, severe joint laxity, scoliosis, gracile metacarpals and metatarsals, delayed bone age, and poorly ossified carpal and tarsal bones that has material basis in homozygous or compound heterozygous mutation in the EXOC6B gene on chromosome 2p13.2.
Identifier: DOID:0112200
Synonyms: EXOC6B-RELATED CONDITION; SEMDJL3
Parent terms: is a autosomal recessive disease; is a spondyloepimetaphyseal dysplasia with joint laxity
